Relations of Homo sapiens APOBEC4 in curated interaction databases, through Pathway Commons

APOBEC4 interacts with CASP6 (IntAct) [PMID 32814053]; FBXO7 (BioGRID) [PMID 27503909]; RAN (IntAct) [PMID 32814053]; TRIM55 (BioGRID) [PMID 31391242]; TRIM63 (BioGRID) [PMID 31391242].